GO term: positive regulation of antifungal peptide production
Species: Drosophila melanogaster
Database: Gene Ontology annotations
Description: Any process that activates or increases the frequency, rate, or extent of antifungal peptide production.
Identifier: GO:0002804
Synonyms: up regulation of antifungal peptide production; up-regulation of antifungal peptide production; upregulation of antifungal peptide production
Parent terms: is a positive regulation of antimicrobial peptide production; is a regulation of antifungal peptide production
Regulates: positively regulates antifungal peptide production
Child terms with annotated genes: positive regulation of antifungal peptide biosynthetic process (2)
Aspect: biological process
Evidence codes: IDA direct assay; IGI genetic interaction; IMP mutant phenotype

Genes annotated directly (9):
- Dif (Dorsal-related immunity factor): involved in, IMP PMID:10843389
- grass (Gram-positive Specific Serine protease): involved in, IMP PMID:18724373
- Myd88 (Myd88): involved in, IDA PMID:11743586
- pll (pelle): involved in, IDA PMID:11743586; IMP PMID:8808632
- psh (persephone): involved in, IMP PMID:12098703; IMP PMID:18724373
- SPE (Spatzle-Processing Enzyme): involved in, IMP PMID:18724373
- spz (spatzle): involved in, IMP PMID:8808632
- Tl (Toll): involved in, IDA PMID:15197269; IGI with imd PMID:8808632
- tub (tube): involved in, IDA PMID:11743586; IMP PMID:8808632

Further genes annotated to more specific terms (1):
Rel
